microRNA set: Emx2
Species: Mus musculus
Database: miEAA, miRTarBase mature

microRNAs (6):
mmu-miR-3473c mmu-miR-3071-5p mmu-miR-1298-5p mmu-miR-343 mmu-miR-3059-5p mmu-miR-664-3p
